actin filament organization
Xenopus tropicalis, Gene Ontology annotations

A process that is carried out at the cellular level which results in the assembly, arrangement of constituent parts, or disassembly of cytoskeletal structures comprising actin filaments. Includes processes that control the spatial distribution of actin filaments, such as organizing filaments into meshworks, bundles, or other structures, as by cross-linking.

Identifier: GO:0007015
Synonyms: actin filament organisation
Parent terms: is a supramolecular fiber organization; part of actin cytoskeleton organization
Child terms with annotated genes: actin polymerization or depolymerization (31); skeletal muscle thin filament assembly (2); actin nucleation (17); actin filament network formation (8); actin crosslink formation (9); actin filament bundle organization (26); cardiac muscle thin filament assembly (2); actomyosin contractile ring assembly actin filament organization (3)
Aspect: biological process
Evidence codes: IBA biological aspect of ancestor; IEA electronic annotation; ISS sequence or structural similarity

Genes annotated directly (3):
- setd3 (SET domain containing 3, actin N3(tau)-histidine methyltransferase): acts upstream of or within, ISS
- rhof (ras homolog family member F (in filopodia)): acts upstream of or within, IEA | involved in, IBA
- ermn (ermin): acts upstream of or within, IEA | involved in, IBA

Genes annotated directly: acts upstream of or within, IEA (14):
fscn1, spire2, tmsb4x, kptn, brk1, pacsin1, tmsb10, spire1, evl, tmsb15a, was, fscn2, wasll, wasl

Genes annotated directly: involved in, IBA (86):
sh3kbp1, fhod1, tpm2, rhog2, arhgap25, shroom1, tmod3, myo1c, trpv4, myo1h, tmod2, arhgef2, cnn2, myo6, cnn1, coro7, elmo1, hip1, elmo2, rhoj, actc1, myo1d, rhoa.2, rhob, trpv4l.3,
pof1b, rac2, shroom3, rhoh, MGC76092, tpm3, coro6, cd2ap, rac3, tpm1, LOC101733172, LOC100496364, rhov, arhgap6, rhou, myo5c, ppp1r9a, xirp1, coro1a, rhoc, trpv4l, tpm4, fhod3, elmo3, kash5,
ppp1r9al, hip1r, rnd3, LOC100494817, coro1c, myo19, xirp2, rnd1, coro2a, trpv4l.2, lmod3, myo1e.2, coro2b, rhobtb1, cap1, shroom2, myo1a, shroom4, myo5a, marcks, myo5b, arhgap36, cdc42, tagln, myo1e,
LOC116408406, snx25, trpv3, rhoq, cnn3, rhog, tagln2, lmod2, rhobtb2, myo1f, ppp1r9b

Further genes annotated to more specific terms (77):
acta1 actr2 actr3 aif1l arpc1a arpc1b arpc2 arpc3 arpc4 arpc5 arpc5l avil baiap2 baiap2l1 baiap2l2 cald1 capg catip cfl1 cfl2 cobl cul3 diaph1 diaph2 diaph3
dpysl3 dstn enah espn espnl fam107a fam171a1 flii fmn1 fmn2 gas2 gas2l1 gas2l2 gas2l3 gsn iqgap1 iqgap2 iqgap3 itgb5 jmy lcp1 lima1 limd2 LOC100485322 LOC100485551
LOC100488540 LOC100496020 mical2 mical3 mtrr nebl nrap phactr1 pls1 pls3 rflna rflnb rhoa scin svil tcap tnfaip1 ttc17 twf1 twf2 vasp vil1 vill washc1 washc3
washc5 whamm
